# Abnormal Phospholipid Level MP:0004777

Organism: Mus musculus
Source: Enrichr library MGI Mammalian Phenotype Level 4 2024
Set type: genes associated with a phenotype
Resource: http://www.informatics.jax.org/

Genes (39):
Abcb11, Abcg1, Abcg5, Acot12, Adgrf5, Agpat2, Agpat3, Agpat4, Aldh3a2, Apoe, Bhmt, Bscl2, C1qtnf2, Cftr, Creb3, Dgat2, Elovl1, Etnppl, Fyco1, Hacd2, Lpcat1, Lpin1, Npc1, Npc2, Nphp3,
Opa3, Pctp, Pla2g3, Plp1, Plpp3, Pltp, Prdx6, Ptdss1, Rcn3, Rgn, Sftpa1, Stard10, Wfdc2, Zfp750
